Organism: Rattus norvegicus
Source: Gene Ontology annotations
Aspect: molecular function
Evidence codes: IBA biological aspect of ancestor; IDA direct assay; IEA electronic annotation; ISO sequence orthology; TAS traceable author statement

Genes annotated directly (4):
- Nat2: enables, IDA PMID:7882993; IDA PMID:8761433; IEA; IBA; 1 more
- Aanat: enables, IEA; ISO
- Nat1: enables, TAS PMID:7882993; IDA PMID:8761433; TAS PMID:8761433; IEA; 2 more
- Nat3: enables, IEA; IBA

GO term: arylamine N-acetyltransferase activity
Catalysis of the reaction: acetyl-CoA + an arylamine = CoA + an N-acetylarylamine.
Identifier: GO:0004060
Parent terms: is a N-acetyltransferase activity
